Organism: Homo sapiens
Source: Enrichr library Rummagene signatures
Set type: gene sets mined from supplementary tables of open-access papers
Resource: https://rummagene.com/

Labelled up (20):
CPNE2, DAZAP2, ELK3, GPX8, GREB1, HOXA5, HOXC10, HOXC12, HOXD12, HOXD4, HP1BP3, IGF1R, IGFBP2, IL17RD, LYPD6B, RASL11B, RRM1, SALL1, WNT5A, ZEB1

Gene set: PMC8260230-elife-64819-supp4.xlsx-Early Late Vs Wymeersch 2019-Guillot Chicken NMPlate DEGs Up In E10 5 CNH
Study: PMC8260230
